# NFKBIZ

Organism: Homo sapiens
Source: miEAA, NPInter mature

microRNAs (14):
hsa-miR-1257, hsa-miR-125a-3p, hsa-miR-1269a, hsa-miR-1285-3p, hsa-miR-1303, hsa-miR-187-3p, hsa-miR-18a-3p, hsa-miR-18b-3p, hsa-miR-193b-3p, hsa-miR-300, hsa-miR-380-3p, hsa-miR-381-3p, hsa-miR-624-3p, hsa-miR-641
